Term: ICD10:E27
Species: Homo sapiens
Database: DISEASES (Jensen lab), knowledge channel; confidence from 1 to 5

Genes annotated directly: confidence 5, MedlinePlus (14):
APC, ARMC5, CYP11B2, FH, GNAS, MC2R, MCM4, MEN1, MRAP, NNT, NR0B1, PDE11A, SERPINA6, TXNRD2
